# anatomical system

Organism: Danio rerio
Source: FishEnrichr library Anatomy GeneRIF
Set type: genes linked to the term through PubMed papers that mention both

Genes (522):
mef2cb, cnr1, sox7, etv5a, nkx2.4b, fdx1, usp40, pcdh1g18, her11, crb1, ephb4a, crhb, cftr, slc6a3, ptpro, egfl6, elovl4b, inaa, frem1b, gli2b, pax4, ptch2, vps39, arnt2, ptprfa,
etv5b, prom1b, cdc42, pthlha, vps18, 100885853, kiss1ra, selp, sec31a, guca1c, tac1, mycn, pax3b, kcnh6a, ehd1b, chsy1, a2m2e, mif, spred2b, mafba, sfrp1a, ildr1b, mir133b, zeb2b, zeb2a,
cd2ap, nphp4, sema4d, valopa, ptpn9a, ntn1b, otx1, hhex, tcf7l2, galr2b, tnksb, mycbp2, rab8a, tmc2a, bbs9, prox1a, smad3b, kcnk10a, ucn1, foxc1b, med12, avp, sec63, pou5f3, fgfrl1a,
irx7, irf8, actc2, lhx2b, cyp11a1.2, myt1lb, otol1a, nxph1, tmie, cdon, col4a5, pou3f2b, irx1a, fgf20a, tshz1, leg1.1, gata2a, lnx2b, hnf4a, lgr4, ar, ddx39ab, ehd3, ptges, wnt4,
draxina, calb2b, brd2a, nr1h3, mvp, asic2, crip2, slc26a3.1, tgfb3, atp1b3a, cd36, cnga2a, tp63, gpc4, elovl4a, sall4, igf1ra, hsf4, frem2b, stat3, l1camb, her4.2, heg1, gli1, cdkl1,
nkx2.7, mef2ca, sost, nphs1, spra, flt4, dmd, irf6, ctcf, clrn1, pcdh17, plcg1, 799086, foxa2, myh7, gnat2, bdnf, rac1a, pitx3, lhx5, calr, otx2a, gnrh2, slc2a2, slit2,
nectin1b, dzip1l, nup62l, cav1, fxyd3, foxo3b, emx3, jupa, iqgap2, otx2b, crabp2a, crim1, gsx1, hps5, sox9b, hoxb1a, grhl3, hey2, eaf1, ntn1a, fdx1b, npy, dusp6, igf1, cyp19a1b,
fgf10b, pax1b, col12a1a, nol9, lamb1a, cyp11a1.1, csrnp1a, s100b, sec13, serpine1, kif11, bhlha15, slc6a5, tsc2, asic4b, metap2b, anln, stm, cebpa, wnt2, b3glcta, dre-mir-137-1, hmmr, poc1b, LOC101885606,
med24, twist2, klf2a, nppb, ppp1r12a, angptl6, nav3, cntn1a, mmp2, osbpl2a, ptgs2a, kremen1, fgf5, snapc4, satb2, fam49a, pllp, rac3b, urp1, arl6, gli2a, klf7a, crmp1, lum, nocta,
asic4a, rag1, ltbp3, ptenb, cyp26a1, ghsra, vgll4l, dre-mir-143-1, unc119a1, slc26a6l1, uhrf1, nr2e1, aldh1a2, cdx1b, popdc2, nkx1-2a, brca2, chodl, f3b, rnf213a, robo3, add3a, etv4, krit1, ndrg1b,
noctb, fgf16, lepa, sec61a1a, nr2f1a, foxi1, lepb, kirrel2, pax6a, foxa3, sgca, pax5, tfap2a, med10, nos2b, osbpl2b, neurog3, meis1b, cdk4, grid2, clint1a, ponzr1, ghrl, ptk2ab, ntrk2a,
frzb, scinla, nrarpa, cga, rock2a, smoc2, prkn, tph2, sox4b, LOC110438496, smtnl2, ppp1r14aa, zfyve9a, jag1a, phox2bb, pax8, fbl, egfl7, slc12a2, st3gal7, atg5, dtnba, arxa, wnt2bb, cryaa,
six3a, prrx1b, rnf152, tlr2, oc90, dmrta2, acvrl1, cc2d2a, ntn2, sp7, celsr3, cdh5, dld, smarca4a, gata4, vgll2a, gsdf, nkx1-2b, tlr7, ndrg4, foxg1a, npr2, kdm6ba, runx1, elnb,
greb1, pomca, tmem67, wnt1, cemip2, nr5a1a, amotl2a, fgf19, ahr2, irx3b, tnfa, angptl1a, epas1b, aldh8a1, urp2, anos1b, nrp2b, lbx2, cdkn1bb, mecom, meox1, tlr1, vgll4a, cdh6, bhlhe22,
ascl1b, dre-mir-137-2, ntrk1, emx2, rnf207b, bcl2l1, edn1, traf2a, hey1, ntn4, scarb2a, gpr151, grk3, gata2b, cntn2, p2rx4a, pikfyve, zic4, crabp2b, ahi1, id4, fabp2, cart1, foxo3a, myo1ea,
lhx9, gnb5b, lnx2a, rfng, nr2e3, cart4, smad3a, urb2, mlh1, trpv4, frem1a, svep1, lgr6, slc26a4, frem3, tdgf1, sim1a, ren, prdm1a, ndnl2, zic1, slc26a2, hdac3, isl1a, hnf1ba,
anos1a, csrp1a, myo5b, gdnfa, fat1a, elmo1, ntrk3a, wnt11, gpia, etsrp, stmn2b, tbx5a, chrd, rbmx, nf2b, lmx1bb, arhgap18, ascl1a, septin7b, npas4l, tnksa, ntf3, rb1, hcrt, gata1a,
cnr2, aqp8a.1, fzd3a, angptl2b, pax6b, e2f1, kcnn1b, lepr, tlr8, klf8, canx, anxa4, mmp9, col4a6, frem2a, vgll4b, haus3, kdm6bb, noto, bhmt, sae1, opn1sw2, ift38, irx3a, srgap2,
pdzrn3a, tlr3, tmsb4x, mul2, gja1b, dbx1b, sox4a, neurog1, tmc1, prune2, wt1b, ddc, met, irx1b, bnip3lb, itga2b, cyp21a2, smtlb, rxfp1, bsx, alcama, vdrb, nr4a2b, cldnb, cdh1,
foxc1a, nectin1a, braf, eve1, foxj1a, mib1, p4ha2, klf9, rbp4, vangl2, dyrk1b, chuk, sema3d, tet3, tmem234, erbb3a, itga8, gjd2b, foxp2, shox2, neurod1, nr5a2, fgfrl1b, znf574, nrarpb,
fli1rs, fgf1a, kank2, grk5, fez1, pvalb7, shbg, bcl6aa, nppa, myd88, elocb, paf1, spry1, trappc11, park7, sox32, gpib, pak2a, dchs1b, kera, notch3, sox10
